# neuroblast NB7-3

Organism: Drosophila melanogaster
Source: FlyBase phenotype annotations (phenotypic class, or the anatomical structure affected)

Neuroblast that delaminates in the fifth wave in the posteriormost row of the intermediate column (Schmid et al., 1999). Its primary lineage contains a motorneuron and three interneurons (Schmid et al., 1999; Karcavich and Doe, 2005). One of these cells can be found in each hemisegment from S1-A8 (Birkholz et al., 2013; Urbach et al., 2016), until it dies after producing its third GMC, during the embryonic stage (Karcavich and Doe, 2005, Lacin and Truman, 2016).

Genes whose perturbation gives this phenotype (12):
- Egfr (Epidermal growth factor receptor): Egfr<f2> PMID:9693133
- gsb (gooseberry): gsb<IIX62> (ectopic) PMID:11546742
- nkd (naked cuticle): nkd<2> PMID:11546742
- wg (wingless): wg<l-17> PMID:11546742
- ptc (patched): ptc<H84> (ectopic) PMID:11546742
- SoxN (SoxNeuro): SoxN<GA1192> PMID:12183372; SoxN<U6-35> PMID:12183374
- eg (eagle): eg<P289> PMID:9216994
- hh (hedgehog): hh<19> PMID:8951072; hh<AC> PMID:11546742
- en (engrailed): en<hs.3> (ectopic) PMID:11546742
- brk (brinker): brk<E427> PMID:10727857
- hb (hunchback): hb<12> PMID:11861485
- CycA (Cyclin A): CycA<3> PMID:11861485

Identifier: FBbt:00001426
Synonyms: lineage NB7-3 neuroblast; neuroblast NB7-3
Parent terms: is a stage 5 neuroblast; is a segmentally-repeated neuroblast
